CBX4 (Homo sapiens): relations recorded in curated interaction databases

CBX4 interacts with ABCD3 (IntAct/BioGRID) [PMID 27705803]; ADGRG2 (HPRD) [PMID 12167701]; ANKRD26 (BioGRID) [PMID 21282530]; AP4M1 (IntAct/BioGRID) [PMID 26496610]; ARID3C (IntAct/BioGRID) [PMID 32296183]; ASAP1 (IntAct) [PMID 21282530]; ATP5MK (IntAct/BioGRID) [PMID 26496610]; ATXN2L (BioGRID) [PMID 24981860]; BCOR (IntAct/BioGRID) [PMID 24981860, 27505670, 27705803]; BMI1 (IntAct/BioGRID/HPRD) [PMID 9199346, 12167701, 12829790, 17332741, 18453536, 19636380 and 11 more]; BRD2 (BioGRID) [PMID 31753913]; BRD3 (BioGRID) [PMID 30554943, 31753913]; BRD4 (BioGRID) [PMID 30554943, 32416067]; C1orf35 (BioGRID) [PMID 24981860]; CASP6 (IntAct) [PMID 32814053]; CBS (BioGRID) [PMID 17087506]; CBX2 (BioGRID) [PMID 21282530, 22325352, 24981860]; CBX6 (BioGRID) [PMID 22325352, 33961781]; CBX7 (HPRD) [PMID 17332741]; CBX8 (IntAct/BioGRID) [PMID 17332741, 22325352, 24981860, 26496610]; CCDC158 (IntAct/BioGRID) [PMID 21282530]; CCK (IntAct) [PMID 32814053]; CCNT1 (IntAct/BioGRID) [PMID 24981860]; CDK9 (BioGRID) [PMID 24981860]; CENPE (BioGRID) [PMID 21282530].
CBX4 interacts with CENPF (IntAct) [PMID 21282530]; CHAT (IntAct) [PMID 32814053]; CHD3 (BioGRID) [PMID 27068747]; CHD7 (IntAct) [PMID 21282530]; COIL (BioGRID) [PMID 34079125]; CPSF7 (BioGRID) [PMID 24981860]; CREBBP (BioGRID) [PMID 28680062]; CSNK1D (BioGRID) [PMID 24981860]; CSNK2A1 (IntAct/BioGRID) [PMID 21282530, 35271311]; CSNK2A2 (IntAct/BioGRID) [PMID 21282530, 35271311]; CSNK2B (IntAct/BioGRID) [PMID 21282530, 35271311]; CTBP1 (BIND/IntAct/BioGRID/HPRD) [PMID 9858600, 11583618, 12679040, 12829790, 15592428, 20098713 and 4 more]; CTBP2 (BioGRID/HPRD) [PMID 9858600]; CTTN (BioGRID) [PMID 24981860]; DCAF13 (BioGRID) [PMID 24981860]; DCAF6 (BioGRID) [PMID 21282530, 36688959]; DCAF7 (IntAct/BioGRID) [PMID 27705803]; DDX42 (BioGRID) [PMID 24981860]; DDX56 (BioGRID) [PMID 24981860]; DDX6 (BioGRID) [PMID 24981860]; DIS3L2 (BioGRID) [PMID 21282530]; DNMT3A (BioGRID) [PMID 17439403]; DPM1 (IntAct/BioGRID) [PMID 27705803]; EED (BioGRID) [PMID 24457600]; EPB41L2 (BioGRID) [PMID 24981860].
CBX4 interacts with ERCC6 (IntAct) [PMID 21282530]; ESR1 (IntAct/BioGRID) [PMID 31527615]; ESR2 (BioGRID) [PMID 29509190]; FAM76B (BioGRID) [PMID 24981860]; FBLN5 (BioGRID) [PMID 33961781]; FBRS (IntAct/BioGRID) [PMID 24981860, 27705803]; FER (IntAct) [PMID 21282530]; FGFR3 (IntAct) [PMID 32814053]; FHL1 (BIND/HPRD) [PMID 15710417]; FIP1L1 (BioGRID) [PMID 24981860]; G3BP2 (BioGRID) [PMID 24981860]; GADD45A (BioGRID) [PMID 33961781]; GLRX (BioGRID) [PMID 21288202]; GLUD2 (BioGRID) [PMID 21288202]; GSN (IntAct) [PMID 32814053]; GTF2I (BioGRID) [PMID 21282530, 35358396]; H1-1 (IntAct) [PMID 21282530]; H2AC4 (BioGRID) [PMID 21282530]; H2AC8 (BioGRID) [PMID 21282530]; H2BC10 (IntAct/BioGRID) [PMID 25281560]; H2BC21 (BioGRID) [PMID 35271311]; H2BC3 (BioGRID) [PMID 21282530]; H2BC4 (IntAct/BioGRID) [PMID 25281560]; H2BC6 (IntAct/BioGRID) [PMID 25281560]; H2BC7 (IntAct/BioGRID) [PMID 25281560].
CBX4 interacts with H2BC8 (IntAct/BioGRID) [PMID 25281560]; H3-3A (IntAct/DIP/BioGRID) [PMID 18927235, 26496610, 36089195]; H3-3B (IntAct/DIP/BioGRID) [PMID 18927235, 26496610, 36089195]; H3-4 (BioGRID) [PMID 12700765, 20850016]; H3C1 (IntAct/DIP/BioGRID) [PMID 18927235, 36089195]; H3C10 (IntAct/DIP/BioGRID) [PMID 18927235, 36089195]; H3C11 (IntAct/DIP/BioGRID) [PMID 18927235, 36089195]; H3C12 (IntAct/DIP/BioGRID) [PMID 18927235, 36089195]; H3C13 (IntAct/DIP/BioGRID) [PMID 18927235]; H3C14 (IntAct/DIP/BioGRID) [PMID 18927235]; H3C15 (IntAct/DIP/BioGRID) [PMID 18927235]; H3C2 (IntAct/DIP/BioGRID) [PMID 18927235, 36089195]; H3C3 (IntAct/DIP/BioGRID) [PMID 18927235, 36089195]; H3C4 (IntAct/DIP/BioGRID) [PMID 18927235, 36089195]; H3C6 (IntAct/DIP/BioGRID) [PMID 18927235, 36089195]; H3C7 (IntAct/DIP/BioGRID) [PMID 18927235, 36089195]; H3C8 (IntAct/DIP/BioGRID) [PMID 18927235, 36089195]; H4C1 (BioGRID) [PMID 21282530, 30804502]; H4C11 (BioGRID) [PMID 21282530, 30804502]; H4C12 (BioGRID) [PMID 21282530, 30804502]; H4C13 (BioGRID) [PMID 21282530, 30804502]; H4C14 (BioGRID) [PMID 21282530, 30804502]; H4C15 (BioGRID) [PMID 21282530, 30804502]; H4C16 (BioGRID) [PMID 21282530, 30804502]; H4C2 (BioGRID) [PMID 21282530, 30804502].
CBX4 interacts with H4C3 (BioGRID) [PMID 21282530, 30804502]; H4C4 (BioGRID) [PMID 21282530, 30804502]; H4C5 (BioGRID) [PMID 21282530, 30804502]; H4C6 (BioGRID) [PMID 21282530, 30804502]; H4C8 (BioGRID) [PMID 21282530, 30804502]; H4C9 (BioGRID) [PMID 21282530, 30804502]; HECW2 (BioGRID) [PMID 24163370]; HELLS (IntAct/BioGRID) [PMID 26496610]; HIF1A (IntAct) [PMID 24434214]; HIP1 (IntAct) [PMID 32814053]; HIPK2 (BioGRID) [PMID 21145359]; HMOX2 (IntAct) [PMID 32814053]; HNRNPK (BioGRID) [PMID 22825850]; HSPA1A (HPRD) [PMID 12167701]; HSPA1B (HPRD) [PMID 12167701]; HTRA4 (IntAct/BioGRID) [PMID 31470122]; IGFL3 (BioGRID) [PMID 33961781]; IMPACT (IntAct/BioGRID) [PMID 26496610]; ISG15 (BioGRID) [PMID 16009940]; JUN (BioGRID) [PMID 24981860]; KCTD17 (IntAct/BioGRID) [PMID 26186194, 28514442, 33961781]; KDM2A (IntAct/BioGRID) [PMID 26496610]; KDM2B (IntAct/BioGRID) [PMID 27705803]; KDM3A (BioGRID) [PMID 21282530]; KDM4C (IntAct) [PMID 22078878].
CBX4 interacts with KDM5B (BioGRID) [PMID 19336002, 23970103]; KHDRBS2 (IntAct) [PMID 21282530]; KLHL40 (IntAct/BioGRID) [PMID 28514442, 33961781]; KMT2A (BioGRID) [PMID 12829790]; KMT5C (IntAct/BioGRID) [PMID 24981860]; L1TD1 (IntAct/BioGRID) [PMID 26496610]; LAMA1 (IntAct/BioGRID) [PMID 26496610]; LAMP2 (IntAct) [PMID 32814053]; LMNA (BioGRID) [PMID 30419336]; LNX2 (BioGRID) [PMID 22889411]; MAPKAPK3 (BIND) [PMID 15563468]; MBD1 (BioGRID) [PMID 17428788]; MDM1 (IntAct) [PMID 21282530]; MED14 (HPRD) [PMID 15175163]; MED16 (HPRD) [PMID 15175163]; MED17 (HPRD) [PMID 15175163]; MED20 (HPRD) [PMID 15175163]; MED21 (HPRD) [PMID 15175163]; MED23 (HPRD) [PMID 15175163]; MED24 (HPRD) [PMID 15175163]; MED30 (HPRD) [PMID 15175163]; MED31 (HPRD) [PMID 15175163]; MED4 (HPRD) [PMID 15175163]; MED6 (HPRD) [PMID 15175163]; MED9 (HPRD) [PMID 14638676].
CBX4 interacts with MEPCE (BioGRID) [PMID 24981860]; METTL17 (BioGRID) [PMID 24981860]; MFAP1 (BioGRID) [PMID 24981860]; MGA (BioGRID) [PMID 22325352]; MKI67 (IntAct) [PMID 21282530]; MOV10 (IntAct) [PMID 21282530]; MRPL55 (IntAct/BioGRID) [PMID 26496610]; MX1 (BioGRID) [PMID 25447205]; MYCBP2 (BioGRID) [PMID 21282530]; MYCN (BioGRID) [PMID 35013218]; MYL6 (IntAct/BioGRID) [PMID 26496610]; NONO (BioGRID) [PMID 24981860]; NPM1 (BioGRID) [PMID 21282530]; NSRP1 (BioGRID) [PMID 24981860]; NUFIP2 (BioGRID) [PMID 24981860]; PARP1 (BioGRID) [PMID 21282530]; PARP12 (BioGRID) [PMID 21282530]; PCDHB11 (IntAct/BioGRID) [PMID 28514442]; PCGF1 (IntAct/BioGRID) [PMID 24981860, 27505670, 27705803]; PCGF2 (IntAct/BioGRID) [PMID 19636380, 20601937, 21282530, 22325352, 24981860, 27705803 and 2 more]; PCGF3 (IntAct/BioGRID) [PMID 22325352, 24981860, 27705803]; PCGF5 (IntAct/BioGRID) [PMID 24981860, 27705803]; PCGF6 (IntAct/BioGRID) [PMID 21282530, 27705803, 28514442, 33961781]; PHC1 (BIND/IntAct/BioGRID/HPRD) [PMID 9199346, 12167701, 15563468, 21282530, 22078878, 22325352 and 5 more]; PHC2 (IntAct/BioGRID/HPRD) [PMID 12167701, 21282530, 22325352, 24981860, 26496610, 27705803].
CBX4 interacts with PHC3 (IntAct/BioGRID) [PMID 21282530, 22325352, 24981860, 26496610, 27705803]; PLEKHA4 (BioGRID) [PMID 31091453]; PML (BioGRID) [PMID 34795231]; PNMA2 (BioGRID) [PMID 33961781]; POP1 (BioGRID) [PMID 24981860]; PPIL4 (BioGRID) [PMID 24981860]; PPP1R10 (BioGRID) [PMID 24981860]; PPP1R15A (IntAct) [PMID 29109149]; PRP4K (BioGRID) [PMID 24981860]; PRPF40A (IntAct/BioGRID) [PMID 24981860, 32814053]; PSME3 (BioGRID) [PMID 21282530]; PSPC1 (BioGRID) [PMID 24981860]; RAD51 (IntAct/BioGRID) [PMID 26496610]; RAN (IntAct) [PMID 32814053]; RARA (BioGRID) [PMID 21282530]; RB1 (BioGRID/HPRD) [PMID 11583618, 30317550]; RBM25 (BioGRID) [PMID 24981860]; RIN3 (IntAct/BioGRID) [PMID 32552912]; RING1 (BIND/IntAct/BioGRID/HPRD) [PMID 9199346, 9858531, 12167701, 21282530, 22078878, 22325352 and 4 more]; RNASEL (HPRD) [PMID 12167701]; RNF17 (IntAct) [PMID 21282530]; RNF2 (BIND/IntAct/DIP/BioGRID/HPRD) [PMID 12167701, 15563468, 16169070, 18927235, 21282530, 22325352 and 3 more]; RNF213 (BioGRID) [PMID 21282530]; RNF4 (BioGRID) [PMID 29180619]; RPL23A (BioGRID) [PMID 24981860].
CBX4 interacts with RPL8 (BioGRID) [PMID 24981860]; RPS15 (BioGRID) [PMID 24981860]; RPS19 (BioGRID) [PMID 24981860]; RPS3 (IntAct/BioGRID) [PMID 27705803]; RUVBL2 (IntAct) [PMID 21282530]; RYBP (BioGRID) [PMID 24981860]; SART1 (BioGRID) [PMID 24981860]; SATB1 (IntAct/BioGRID) [PMID 18408014, 20351170]; SCMH1 (IntAct/BioGRID/HPRD) [PMID 12167701, 22325352, 24981860]; SCML1 (IntAct/BioGRID) [PMID 27705803]; SDC2 (IntAct/BioGRID) [PMID 26496610]; SFN (IntAct/BioGRID) [PMID 21282530, 36931259]; SKIL (IntAct/BioGRID/HPRD) [PMID 15231748]; SKP1 (IntAct/BioGRID) [PMID 27705803]; SLC25A1 (IntAct/BioGRID) [PMID 26496610]; SLC25A5 (IntAct) [PMID 21282530]; SLX4 (BioGRID) [PMID 37071664]; SMAD1 (BIND) [PMID 15231748]; SMARCA5 (HPRD) [PMID 12167701]; SMC3 (IntAct) [PMID 21282530]; SMG1 (IntAct) [PMID 21282530]; SNCA (BioGRID) [PMID 21256122]; SOX2 (IntAct/BioGRID) [PMID 23667531]; SPOP (BioGRID) [PMID 28805822]; SS18L2 (IntAct/BioGRID) [PMID 26496610].
CBX4 interacts with STAMBPL1 (IntAct) [PMID 21282530]; SUMO1 (BIND/IntAct/BioGRID) [PMID 15592428, 20098713, 33961781]; SUMO2 (IntAct) [PMID 20098713]; SUMO3 (IntAct) [PMID 20098713]; SUV39H1 (IntAct/BioGRID) [PMID 12101246, 22078878]; TAF2 (BioGRID) [PMID 24981860]; TENT5A (IntAct/BioGRID) [PMID 26496610]; TMA16 (IntAct/BioGRID) [PMID 26496610]; TOP1 (BioGRID) [PMID 24981860]; TOX4 (BioGRID) [PMID 24981860]; TRANK1 (BioGRID) [PMID 21282530]; TRIM21 (IntAct/BioGRID) [PMID 32296183]; TSPYL5 (IntAct/BioGRID) [PMID 24981860]; TTC1 (IntAct/BioGRID) [PMID 26496610]; TUBA1C (IntAct/BioGRID) [PMID 27705803]; UBE2I (BIND/HPRD) [PMID 12679040, 15592428]; USP11 (IntAct) [PMID 20601937]; USP26 (BioGRID) [PMID 28839133]; USP7 (IntAct/BioGRID) [PMID 20601937, 33849069]; VIRMA (BioGRID) [PMID 29507755]; VWCE (IntAct/BioGRID) [PMID 28514442, 33961781]; WDHD1 (IntAct) [PMID 21282530]; WDR82 (BioGRID) [PMID 24981860]; WIZ (IntAct/BioGRID) [PMID 26496610]; YAF2 (BioGRID) [PMID 24981860].
CBX4 interacts with YAP1 (BioGRID) [PMID 31393050]; YWHAB (IntAct/BioGRID) [PMID 21282530, 22078878, 36931259]; YWHAE (IntAct/BioGRID) [PMID 21282530, 36931259]; YWHAG (IntAct/BioGRID) [PMID 21282530, 27705803, 28514442, 33961781, 36931259]; YWHAH (IntAct/BioGRID) [PMID 21282530, 27705803, 28514442, 33961781, 36931259]; YWHAQ (IntAct/BioGRID) [PMID 21282530, 26496610, 27705803, 36931259]; YWHAZ (IntAct/BioGRID) [PMID 21282530, 36931259]; YY1 (BioGRID) [PMID 24981860]; ZBED1 (BioGRID) [PMID 27068747]; ZEB2 (BioGRID) [PMID 16061479]; ZKSCAN7 (BioGRID) [PMID 21282530]; ZNF131 (BioGRID) [PMID 22467880, 26841866]; ZNF546 (IntAct) [PMID 21282530]; ZRANB1 (BioGRID) [PMID 35944360].
CBX4 is in a complex with BMI1 (IntAct/CORUM) [PMID 9199346, 12167701, 14681455, 22325352, 26711500, 28087428 and 2 more]; CBX2 (CORUM) [PMID 12167701]; CBX8 (CORUM) [PMID 12167701]; CDYL (CORUM) [PMID 12700765]; CTBP1 (CORUM) [PMID 12700765]; CTBP2 (CORUM) [PMID 12700765]; EHMT1 (CORUM) [PMID 12700765]; EHMT2 (CORUM) [PMID 12700765]; HDAC1 (CORUM) [PMID 12700765]; HDAC2 (CORUM) [PMID 12700765]; HSPA1A (CORUM) [PMID 12167701]; KDM1A (CORUM) [PMID 12700765]; LCOR (CORUM) [PMID 12700765]; PCGF2 (IntAct) [PMID 14681455, 22325352, 26711500, 28087428, 34009336, 34680880]; PHC1 (IntAct/CORUM) [PMID 9199346, 12167701, 14681455, 22325352, 26711500, 28087428 and 2 more]; PHC2 (IntAct/CORUM) [PMID 12167701, 14681455, 22325352, 26711500, 28087428, 34009336 and 1 more]; PHC3 (IntAct/CORUM) [PMID 12167701, 14681455, 22325352, 26711500, 28087428, 34009336 and 1 more]; RCOR1 (CORUM) [PMID 12700765]; RCOR3 (CORUM) [PMID 12700765]; RING1 (IntAct/CORUM) [PMID 9199346, 12167701, 14681455, 22325352, 26711500, 28087428 and 2 more]; RNF2 (IntAct/CORUM) [PMID 12167701, 14681455, 22325352, 26711500, 28087428, 34009336 and 1 more]; RREB1 (CORUM) [PMID 12700765]; SCMH1 (CORUM) [PMID 12167701]; SMARCA5 (CORUM) [PMID 12167701]; YY1 (CORUM) [PMID 12167701].
CBX4 is in a complex with ZEB1 (CORUM) [PMID 12700765]; ZEB2 (CORUM) [PMID 12700765]; ZNF217 (CORUM) [PMID 12700765]; ZNF516 (CORUM) [PMID 12700765].